Organism: Homo sapiens
Source: Enrichr library Virus-Host PPI P-HIPSTer 2020
Set type: human proteins that interact, or are predicted to interact, with a virus or viral protein
Resource: http://phipster.org/

Genes (39):
ARHGEF4 ATM BAG3 BRCA1 CD8A CDK2 CSNK2A1 EGFR EP300 ESR1 EZR FN1 GRB2 GSK3B HSPA4 ITGA4 MSN NPM1 PFAS PRSS1 PRSS3 PRSS3P2 RB1 RBL1 RBL2
SFN SQSTM1 SRC STAT1 STAT3 TRIB3 TRIM28 VCAM1 YWHAB YWHAE YWHAG YWHAH YWHAQ YWHAZ

Set: Norovirus Hu/GI/10360/2010/VNM protein p37 (gene: POL)
